Organism: Rattus norvegicus
Source: Rat Genome Database disease ontology annotations
Evidence codes: ISO sequence orthology

Genes annotated directly (1):
- Adora1 (adenosine A1 receptor): ISO PMID:21388992

Disease: Paroxysmal Dyspnea
A disorder characterized by sudden attacks of respiratory distress in at rest patients with HEART FAILURE and PULMONARY EDEMA. It usually occurs at night after several hours of sleep in a reclining position. Patients awaken with a feeling of suffocation, coughing, a cold sweat, and TACHYCARDIA. When there is significant WHEEZING, it is called cardiac asthma.
Identifier: DOID:9004760
Synonyms: Cardiac Asthma; Paroxysmal Dyspneas; Paroxysmal Nocturnal Dyspnea
Parent terms: is a congestive heart failure; is a Dyspnea
